Organism: Drosophila melanogaster
Source: FlyBase phenotype annotations (phenotypic class, or the anatomical structure affected)

Genes whose perturbation gives this phenotype (1):
- Ubx (Ultrabithorax): Ubx<ΔQA> (ectopic) PMID:16267091

Phenotype: mesothoracic laterotergite
Sclerite of the lateral mesothoracic postnotum (Ferris, 1950; Fabian et al., 2016). It is separated from the mediotergite by the dorsoventrally-oriented postnotal ridge (Fabian et al., 2016).
Identifier: FBbt:00004589
Synonyms: laterotergite 2
Parent terms: is a sclerite; part of mesonotum
